# PMC4557936-pone.0136776.s006.xlsx-SPLEEN-Table S2 Loci Differentially Expressed Between Animals With Extreme IR In Spleen Sheet SPLEEN And Skin Sheet SKIN INSR

Organism: Homo sapiens
Source: Enrichr library Rummagene kinases
Set type: gene sets mined from supplementary tables of open-access papers
Resource: https://rummagene.com/

Genes (18):
- GPR156 (G protein-coupled receptor 156)
- COL1A2 (collagen type I alpha 2 chain)
- CTSD (cathepsin D)
- SOX13 (SRY-box transcription factor 13)
- MAP7 (microtubule associated protein 7)
- MADCAM1 (mucosal vascular addressin cell adhesion molecule 1)
- TGFBR3 (transforming growth factor beta receptor 3)
- TPT1P8 (TPT1 pseudogene 8)
- TIMD4 (T cell immunoglobulin and mucin domain containing 4)
- PAPSS1 (3'-phosphoadenosine 5'-phosphosulfate synthase 1)
- TPT1 (tumor protein, translationally-controlled 1)
- TXNDC5 (thioredoxin domain containing 5)
- COL6A1 (collagen type VI alpha 1 chain)
- ME1 (malic enzyme 1)
- ZDHHC8 (zDHHC palmitoyltransferase 8)
- SPTSSA (serine palmitoyltransferase small subunit A)
- COX19 (cytochrome c oxidase assembly factor COX19)
- TMEM37 (transmembrane protein 37)

Study: PMC4557936
